# rhombomere 5 roof plate

Organism: Mus musculus
Source: Alliance of Genome Resources curated wild-type expression
Aspect: anatomical structure

Genes expressed here (2):
- Erbb4 (erb-b2 receptor tyrosine kinase 4): (TS16, RNA in situ) PMID:10588865
- Msx2 (msh homeobox 2): (TS15, RNA in situ) PMID:11807043

Identifier: EMAPA:16499
Parent terms: is a rhombomere roof plate; part of rhombomere 5
